# Pax7 (paired box 7)

Organism: Mus musculus
Source: UniBind robust binding sites
Method: ChIP-seq peaks with a well-placed motif match, within 1000 bases of a transcription start site; from most of the collection's experiments

Genes with a site, most supported first (1047):
ENSMUSG00000064856, ENSMUSG00000110710, Gm18956, Slco5a1, Gm38249, ENSMUSG00000100959, Gm28154, ENSMUSG00000094926, Gm10222, Gm28439, Gm28438, Gm28437, Khdrbs2, Imp4, Vma22, Gm37224, Gm37845, Gm37068, Tsga10, Lyg1, Gm16152, ENSMUSG00000091937, Il1rl1, Il18rap, Gm29041,
Gm38211, Gm28151, Osgepl1, Pgap1, 1700066M21Rik, Trak2, ENSMUSG00000089546, Gm29114, Gm28112, Gm37456, ENSMUSG00000094655, Smarcal1, Gm29185, Speg, Nyap2, Neu2, Hjurp, Serpinb10, ENSMUSG00000101224, Lypd1, Dyrk3, Nucks1, Slc60a1, Gm37014, Atp6v1g3,
Dennd1b, Gm38266, Rgs13, Brinp3, Gm29514, Gm25588, Zbtb37, Gas5, Gm37638, 2810442N19Rik, Fmo2, Gm37644, Mettl18, Firrm, Gm37864, ENSMUSG00000089803, Or10j5, Or10j28-ps1, Mptx2, Or10x1, Fh1, Gm36992, Gm38104, Gm38146, Catspere2,
Coq8a, Gm8197, Gm37223, Gm38064, ENSMUSG00000103669, ENSMUSG00000097925, Angel2, ENSMUSG00000103964, Gm38118, Gm37887, Gm48282, Utrn, Gm24343, Gm48844, Gm47710, Gm29323, ENSMUSG00000097107, Taar6, Taar8a, ENSMUSG00000112804, Gm47693, ENSMUSG00000046463, Marcks, Gm17779, ENSMUSG00000111355,
Gm47867, Gm26464, Gm35028, ENSMUSG00000110898, Gm47353, Gm47018, Gm18120, ENSMUSG00000084635, Gm47622, ENSMUSG00000112376, Gm48053, Gm24285, Gm47594, Gm47615, ENSMUSG00000112619, 1700113B09Rik, C730027H18Rik, Gm20609, Zwint, Gm5778, Txnrd1, Gm38560, ENSMUSG00000089666, Gm48752, Gm47592,
ENSMUSG00000088608, Gm29684, 4930459C07Rik, Gm48085, Gm32235, Gm47837, Or6c1b, Or6c75, Gm23793, ENSMUSG00000084310, Ykt6, Upp1, Gm11996, ENSMUSG00000096061, Vps54, ENSMUSG00000088010, Efemp1, Rps27a, Clhc1, Sptbn1, ENSMUSG00000080749, Gm12160, Gm12161, ENSMUSG00000080768, Or2b11,
Snord49b, Snord49a, 2410006H16Rik, ENSMUSG00000085113, ENSMUSG00000086591, Gm16075, AU040972, ENSMUSG00000070354, Evi2a, Ccl6, Ccl4, ENSMUSG00000088230, ENSMUSG00000096205, ENSMUSG00000084936, Mir6927, Rpl23, Fbxl20, Krt23, Krtap1-3, ENSMUSG00000082344, Gm12347, Lsm12, 2410004I01Rik, Plekhm1, Gm11622,
ENSMUSG00000088702, 1700012B07Rik, ENSMUSG00000082448, Gm46332, ENSMUSG00000103287, 4933409F18Rik, Gm47871, Gm47872, Prkar2b, Hdac9, Gm48264, Gm24069, Gm47375, Gm47369, ENSMUSG00000089226, Gm40418, Gm25917, Gm19990, ENSMUSG00000112626, Mipol1, ENSMUSG00000112487, Gm47975, Pole2, Gm47545, Pygl,
Gm48653, Syt16, Gm39473, Sgpp1, Fntb, Gm48224, ENSMUSG00000088822, ENSMUSG00000093629, Ttll5, Cipc, Gm8557, Gm48665, 1700040E09Rik, Gm48664, Gm37980, ENSMUSG00000080680, Gm23195, ENSMUSG00000114132, ENSMUSG00000084568, Gm47415, Gm47042, Asb2, ENSMUSG00000090185, Gm24334, Gm15208,
Wdr25, Mir667, Wdr20, ENSMUSG00000076688, Ighv1-67, Zfp386, ENSMUSG00000105984, Gm48618, Sp8, 2810429I04Rik, Gm48870, Tbce, Gm31711, Gm19154, Gpx6, H4c12, H2bc15, H3c11, H2bc8, H2ac8, Gm11356, Prl8a2, Gm11368, Gm54771, Gm22126,
Gm48763, 4930579J19Rik, Gm47510, ENSMUSG00000114491, ENSMUSG00000114710, Gm23972, Gm6049, ENSMUSG00000095255, Phactr1, Tbc1d7, ENSMUSG00000113553, ENSMUSG00000114810, Fbxl21, Gm48397, Gm48812, Ercc6l2, Hsd17b3, Vmn2r-ps97, ENSMUSG00000106556, ENSMUSG00000113909, Cast, Rhobtb3, Gpr150, Gm24635, Mef2c,
Gm49223, Cox7c, Snord138, ENSMUSG00000095933, ENSMUSG00000089972, ENSMUSG00000084452, Tbca, Gm23955, ENSMUSG00000076343, Lncenc1, Gm5086, Gm807, ENSMUSG00000103545, Gm37830, Gm47849, Adamts6, ENSMUSG00000098836, ENSMUSG00000099323, Pde4d, Gm26943, Mocs2, ENSMUSG00000114889, Gm41096, ENSMUSG00000114435, ENSMUSG00000114224,
Actr8, Ankrd28, Gm24998, Gm3543, Gm5624, Gm8247, ENSMUSG00000079265, Gnpnat1, Ccdc198, Gm48950, Gm48948, ENSMUSG00000115077, Gm47694, Trim13, Kif13b, Gm49288, Gm49290, ENSMUSG00000109446, Gtf2f2, 1700108F19Rik, Gm30246, Gm49003, Gm48954, ENSMUSG00000115450, Akap11,
Mir759, Gm18605, Gm49045, Diaph3, Gm23276, Pou4f1, Obi1, Gm25724, Gm6145, Gm5089, ENSMUSG00000082738, Gm49093, Gm49095, Gm5043, Il7r, Gm41271, Cdh6, Gm49112, ENSMUSG00000094031, Trio, Dnah5, Erich5, Gm48965, Ncald, Gm49313,
Gm24751, Gm19235, Gm25093, ENSMUSG00000094551, Ebag9, Trps1, Eif3h, ENSMUSG00000101568, Gm49235, Gm22488, Gm49497, D030024E09Rik, Gm49242, Gm49243, Efr3a, Gm27153, Cyp11b1, Gm29126, ENSMUSG00000091198, Mpped1, ENSMUSG00000116491, Cimap1b, Gm18685, 9430014N10Rik, Carhsp1,
Ciita, Rmi2, Clxn, Ypel1, Mir130b, Mir301b, Serpind1, Smpd4, Gm43388, 2510009E07Rik, Il1rap, Atp13a4, ENSMUSG00000116570, ENSMUSG00000083853, Bex6, Tnk2, Gm49739, Cd200r1, Gm17804, Zpld1, Gm49576, Ftdc2, Riox2, Crybg3, ENSMUSG00000096535,
Gm49631, ENSMUSG00000116711, ENSMUSG00000107073, Gm49659, Rbm11, Gm37466, Gm21816, Jam2, ENSMUSG00000088249, ENSMUSG00000116556, ENSMUSG00000116885, ENSMUSG00000116846, 1700029J03Rik, Gm49725, Gm49809, Lix1, Gm5232, Vmn2r109, Vmn1r237, Zfp946, Syngr3, Gm50054, Rcan2, Runx2, Tfeb,
Rftn1, Gm37248, Gm26291, Pdzph1, Tmem232, Epb41l3, Tgif1, Gm9320, Myl12a, Gm49910, Galm, Gm50043, Gm27178, ENSMUSG00000098323, ENSMUSG00000117422, Gm28676, ENSMUSG00000117398, Vmn1r-ps151, ENSMUSG00000117519, Mir1b, ENSMUSG00000095438, Mir1a-2, Gm10269, Rmp24, Ammecr1l,
Fam13b, ENSMUSG00000065145, Pcdhb5, Gm50213, ENSMUSG00000084959, Gm4840, ENSMUSG00000088804, ENSMUSG00000118290, Tnfaip8, Gm33732, ENSMUSG00000080671, Gm50289, ENSMUSG00000086607, Gm26403, Gm50260, Tcf4, ENSMUSG00000117984, Gm50126, Elac1, Ctif, Gm31933, Gm2116, Gm37216, Gm50406, ENSMUSG00000098803,
Or4d10c, Gm47242, Or5b96, Or5b104, ENSMUSG00000064824, Or9i2, Or9i16, Gm50348, ENSMUSG00000090147, Anxa1, Gm50129, Gm22144, Gm50378, Gm50114, Rfx3, Insl6, A930007I19Rik, Gm23300, Blnk, Frat2, Sec31b, Kazald1, Lbx1, H1f11-ps, Sfr1,
Gm50285, Prdx3, Gm13191, Gm13219, ENSMUSG00000082871, Gm13264, ENSMUSG00000099246, ENSMUSG00000070271, Cacnb2, Nebl, ENSMUSG00000083777, Myo3a, Apbb1ip, Entpd8, Endog, ENSMUSG00000085224, ENSMUSG00000085987, Gm24905, Gm35202, Gm17893, Gm13556, Gm13471, Gm13490, Galnt13, Nr4a2,
ENSMUSG00000081157, Gm13574, ENSMUSG00000087181, ENSMUSG00000085029, Csrnp3, Scn1a, Gm13629, ENSMUSG00000086908, Mir7224, Mir6335, Gm36002, Cers6, Gm38236, Chrna1, Gm14463, Gm13689, Gm24461, ENSMUSG00000083284, Gm13686, Gm13692, ENSMUSG00000050577, Or12e9, Or4p7, Or4c102, Or4c107,
Or4c122, Or4a74, Or4c35, Or4c3d, ENSMUSG00000088700, Platr14, Prrg4, Mpped2, Or4f7, Or4f57, Nutm1, ENSMUSG00000103562, ENSMUSG00000086462, Knl1, Golm2, Slc28a2b, Cops2, Galk2, ENSMUSG00000085709, ENSMUSG00000098486, ENSMUSG00000089318, Gm14092, ENSMUSG00000065791, ENSMUSG00000087445, Zhx3,
Gm11460, Gm14250, Gm14339, Gm37338, Gm8747, ENSMUSG00000103881, 4930555M17Rik, Pex2, Gm37918, Gm19114, Sirpd, Mir124a-2, Mir124-2hg, ENSMUSG00000048106, Cp, Gm43675, Rpl22l1, ENSMUSG00000103827, Gm38029, Gm37398, Mccc1os, Gm17835, Plk4, D3Ertd751e, Sclt1,
Gm37345, ENSMUSG00000106270, Gm24851, ENSMUSG00000036381, Mbnl1, Gm38280, Gm22279, Shox2, Trim2, Tmem154, Gm23850, Pygo2, ENSMUSG00000082826, Snx27, Pogz, H3c14, Polr3gl, Fmo5, Gm12441, Nhlh2, Gm43243, Gm42679, Gm25199, ENSMUSG00000106371, Gm43582,
Gm29561, Lrif1, Gnai3, 4930447N08Rik, Gm43288, Gm16238, Gm43653, Gm42998, Gm42872, Gm43602, Adh1, Tspan5, Gm32754, Gm24728, Dnai3, ENSMUSG00000065270, Gm31739, ENSMUSG00000064510, ENSMUSG00000088790, Gm24016, Gm37386, Rps18-ps2, ENSMUSG00000086233, Pdp1, ENSMUSG00000099150,
Gm11916, Gm25623, Smim8, Zfp292, Cga, Dctn3, Spata31f1e, ENSMUSG00000088532, Mir5106, Gm12408, Gm12444, ENSMUSG00000082242, Gm12438, ENSMUSG00000084970, ENSMUSG00000081504, ENSMUSG00000084404, Frrs1l, Pakap, Txndc8, Gm12529, Alad, Gm25480, Gm11250, Gm11235, Gm11408,
ENSMUSG00000083219, Gm11413, ENSMUSG00000086413, Gm12419, Slc24a2, Wincr1, Gm12610, Mir6402, ENSMUSG00000084478, Gm17662, 3110021N24Rik, ENSMUSG00000081066, ENSMUSG00000088845, Eif2b3, ENSMUSG00000094405, Gm12828, Gm12959, Scmh1, Ago3, Nhsl3, Stmn1, Gm13000, Id3, Cplane2, Pramel22,
Zfp984, Fndc10, Gm42676, Gm26954, ENSMUSG00000104886, Gm42975, Gm28710, Rsbn1l, Gm43214, A930003O13Rik, Hadha, Hadhb, Fam53a, Sh3bp2, ENSMUSG00000106622, Gm42553, Fgfbp1, Gm42966, ENSMUSG00000092309, Gm20475, Gm43830, Gm7988, Gm43015, ENSMUSG00000105442, Gm42613,
Gm42639, Gm42640, Gm43837, Gm43836, Gm42565, Chrna9, Gm25768, 1700019F05Rik, Snora26, Dancr, Gm43416, Gm15982, Cracd, Gm43234, Tmprss11c, Gm20121, Gm53044, ENSMUSG00000105240, Sult1e1, Grsf1, Gm43515, Ankrd17, Cxcl1, Gm22915, Gm43172,
Gm42605, Gm42604, Gm11111, Gm16226, Nkx6-1, Scpppq1, Gm26519, ENSMUSG00000095052, ENSMUSG00000093663, Myo1h, Prkab1, Gm6139, ENSMUSG00000086916, Tmem248, ENSMUSG00000088972, Gm42439, Gm42989, Abhd11, ENSMUSG00000089783, Gm43645, Mad1l1, Gm42421, ENSMUSG00000107262, ENSMUSG00000095531, Gm43690,
Gm44424, Asb4, Gm8744, ENSMUSG00000107948, Gm6578, ENSMUSG00000083794, ENSMUSG00000083620, Gm44412, ENSMUSG00000108205, Foxp2, Gm43924, Gm23960, ENSMUSG00000106871, Gm22267, Calu, Gm24536, Gm13725, Gm14532, Gm43168, Tmem213, Atp6v0a4, Trbv10, Tcaf3, Or2a57, Rny3,
Rny1, Zfp212, Cpvl, ENSMUSG00000108260, Gm37397, Vmn1r23, ENSMUSG00000093731, ENSMUSG00000107869, Serbp1, Gm44083, Igkv5-40-1, Gm1070, Gm44174, Reg3b, Mtrnr2l7, Mthfd2, Gm43890, Zfp638, Cct7, 1600020E01Rik, Gm44415, Vmn1r46, Gm44224, Kbtbd8, ENSMUSG00000085413,
Gm7838, Gm43947, Gm20386, Gm44079, Gm45083, Bms1, 4930417O13Rik, Tspan9, BC064078, Tas2r122, Gm44138, Gm44258, Lmo3, Ndufa3, Vmn1r88, Lig1, Zswim9, Bsph2, Gm5586, Psg16, ENSMUSG00000076332, Gm45227, Rab4b, Gm44573, A230077H06Rik,
Gm28667, AI987944, Gm17102, AW146154, Gm20449, Siglecl1, Ptov1, Abcc8, Gm44822, Gm7336, Gm44682, Gm9367, ENSMUSG00000109086, Gm44937, ENSMUSG00000095292, Gm18988, Rpl17-ps10, ENSMUSG00000108345, ENSMUSG00000089522, Gm44931, Gm45064, Alg8, ENSMUSG00000089987, Gm47324, Pgap2,
Or51b6, Or51a43, Gvin5, Or2ag1, Ppfibp2, Or5p70, Or5ag1-ps1, Lmo1, Rpl27a, ENSMUSG00000094713, ENSMUSG00000109808, Mical2, ENSMUSG00000088671, Gm45614, Acsm3, Lyrm1, Abca16, Gm44663, ENSMUSG00000108799, Gm10155, Prss8, ENSMUSG00000108504, Gm44892, Nps, ENSMUSG00000098857,
Gm44908, ENSMUSG00000109056, Gm45076, Myo16, Myom2, Defb10, Golga7, Nsd3, Pomk, Eif4ebp1, ENSMUSG00000084524, ENSMUSG00000080434, ENSMUSG00000110015, ENSMUSG00000110130, Gm18644, Adam34l, ENSMUSG00000109723, Cyp4v3, ENSMUSG00000084954, Gm45537, ENSMUSG00000098402, Tenm3, Gm45830, Gm24929, Gm45388,
Gm45634, ENSMUSG00000109579, Psd3, Sh2d4a, Fcho1, Gm45432, Inpp4b, Gm18001, ENSMUSG00000098684, ENSMUSG00000098086, Cnep1r1, Gm35850, ENSMUSG00000089148, Gm31518, Gm45422, Gm45257, Gm27956, Chtf8, Sult5a1, Gm10722, Gm23275, Msantd4, Gm48142, Or7g22, Or7d13-ps1,
Gm47638, ENSMUSG00000111438, Prdm10, ENSMUSG00000106368, Gm27166, Pknox2, ENSMUSG00000077483, Or8b12c, Or8g20, Or4d5, Scn3b, ENSMUSG00000111511, Usp2, ENSMUSG00000094437, Phldb1, Gm17099, Cep164, Dixdc1, Pou2af2, Rps6-ps3, Chrna5, Gm47887, Sin3a, ENSMUSG00000052143, ENSMUSG00000111232,
ENSMUSG00000095738, Gm55596, Csnk1g1, Tln2, C2cd4a, Polr2m, Gm37879, Unc13c, Atosa, Mlip, ENSMUSG00000059422, Gm20648, Gm27226, Gm22830, Nt5e, Plscr5, ENSMUSG00000084701, Slc25a36, ENSMUSG00000084911, Gm1123, Faiml, Gm37953, Dnajc13, Gm37436, Fbxw13,
Gm43732, Gm26797, Gm47171, Ccr1l1, Tfe3, Rbm3, Gm5380, ENSMUSG00000082757, Gm14636, Gm14885, ENSMUSG00000082393, Gm1848, Slc25a5, Rhox12, ENSMUSG00000092878, Gm14566, ENSMUSG00000104879, Gm14696, 1600025M17Rik, Mmgt1, Gm14664, ENSMUSG00000031182, ENSMUSG00000077309, Vma21, Gm4989,
Gm15367, F8, Gm14748, ENSMUSG00000082776, Gm14935, Atrx, Lpar4, Gm14833, ENSMUSG00000084283, Gm7222, Gm15019, Mir6383, ENSMUSG00000081463, Trpc5os, Itih6, Gpr143, ENSMUSG00000065221, Acot9, Phex, Ofd1, Trappc2, Tceanc
